Organism: Homo sapiens
Source: Harmonizome dataset COSMIC Cell Line Gene CNV Profiles
Set type: cell line
Association: gene-cell line associations by copy number variation of gene across cell lines
Measurement: copy number variation by microarray

High copy number (8):
- CDC14C (cell division cycle 14C)
- VWC2 (von Willebrand factor C domain containing 2)
- ZPBP (zona pellucida binding protein)
- IKZF1 (IKAROS family zinc finger 1)
- SPMIP7 (sperm microtubule inner protein 7)
- GRB10 (growth factor receptor bound protein 10)
- COBL (cordon-bleu WH2 repeat protein)
- ABCA13 (ATP binding cassette subfamily A member 13)

Low copy number (12):
GAB1, SVIL, MIR938, MIR604, RBM47, HEATR4, ACOT1, LOC391322, GSTTP2, GSTT1, FFAR3, BTNL3

Set: KMS-12-BM
cell line derived from haematopoietic_and_lymphoid_tissue (Cancer Cell Line Encyclopedia)
